rRNA catabolic process
Candida albicans SC5314, Gene Ontology annotations

The chemical reactions and pathways resulting in the breakdown of rRNA, ribosomal RNA, a structural constituent of ribosomes.

Identifier: GO:0016075
Synonyms: rRNA breakdown; rRNA catabolism; rRNA degradation
Parent terms: is a RNA catabolic process; is a rRNA metabolic process
Aspect: biological process
Evidence codes: IBA biological aspect of ancestor

Genes annotated directly: involved in, IBA (8):
CAALFM_CR02550CA, CAALFM_C206660WA, CAALFM_C106540CA, CAALFM_C209160WA, RRP42, CAALFM_C402090CA, CAALFM_C112350WA, KEM1
